Organism: Homo sapiens
Source: Alliance of Genome Resources disease annotations
Evidence codes: IAGP association of genotype and phenotype

Associated genes (1):
- PTPN11 (protein tyrosine phosphatase non-receptor type 11): implicated, IAGP PMID:20577567

Further genes annotated to more specific terms (5):
- EXT1 (exostosin glycosyltransferase 1)
- EXT2 (exostosin glycosyltransferase 2)
- EXTL1 (exostosin like glycosyltransferase 1)
- EXTL3 (exostosin like glycosyltransferase 3)
- PTH1R (parathyroid hormone 1 receptor)

Disease: chondroma
A cell type benign neoplasm that is a cartilaginous tumor encapsulated with a lobular growing pattern.
Identifier: DOID:2602
Synonyms: central chondroma; chondromas; enchondroma; enchondromas
Parent terms: is a cell type benign neoplasm; is a Connective Tissue Neoplasms
Child terms with annotated genes: Chondromatosis (6); Osteochondroma (6)
